Transcription factor: IRX1 (iroquois homeobox 1)
Species: Homo sapiens
Database: DoRothEA, low-confidence levels D and E
Confidence scale: A (highest, curated) to E (lowest, predicted from motifs or co-expression)

Confidence E, positive mode of regulation (29):
- CD34 (CD34 molecule)
- CRABP1 (cellular retinoic acid binding protein 1)
- CSN1S1 (casein alpha s1)
- CSN3 (casein kappa)
- FBLN2 (fibulin 2)
- FBN3 (fibrillin 3)
- FOLR1 (folate receptor alpha)
- IRX2 (iroquois homeobox 2)
- IRX2-DT (IRX2 divergent transcript)
- IRX3 (iroquois homeobox 3)
- IRX4 (iroquois homeobox 4)
- IRX5 (iroquois homeobox 5)
- OTC (ornithine transcarbamylase)
- OTX2 (orthodenticle homeobox 2)
- PIEZO2 (piezo type mechanosensitive ion channel component 2)
- POU3F3 (POU class 3 homeobox 3)
- PRDM16 (PR/SET domain 16)
- PROSER2 (proline and serine rich 2)
- SFRP1 (secreted frizzled related protein 1)
- SIX2 (SIX homeobox 2)
- SIX6 (SIX homeobox 6)
- SLCO6A1 (solute carrier organic anion transporter family member 6A1)
- SRARP (steroid receptor associated and regulated protein)
- UNCX (UNC homeobox)
- VTCN1 (V-set domain containing T cell activation inhibitor 1)
- WFDC2 (WAP four-disulfide core domain 2)
- WNT9A (Wnt family member 9A)
- XG (Xg glycoprotein (Xg blood group))
- ZIC4 (Zic family zinc finger 4)
